# thapsigargin

Organism: Homo sapiens
Source: DSigDB
Evidence: text mining of abstracts

Genes named with it (93):
- ABCA1 (ATP binding cassette subfamily A member 1): PMID 21308681, 19032432, 20665537, 22117548, 20798690, 19875701
- ACKR5 (atypical chemokine receptor 5): PMID 22212354, 22330806, 21990425, 21470712, 23307819, 23333932
- ADCY8 (adenylate cyclase 8): PMID 20110683, 22270541, 23282092, 23849429, 23349211, 19955190
- AGT (angiotensinogen): PMID 22777657, 23334602, 22820507, 24063296, 23827314, 22884451
- AKR1B1 (aldo-keto reductase family 1 member B): PMID 22837432, 21432868, 20002836, 23869618, 22207084
- APP (amyloid beta precursor protein): PMID 20981578, 20161760, 20161760, 20161760, 24792907, 21803450
- APRT (adenine phosphoribosyltransferase): PMID 19830459, 21658429, 24080823, 23951072, 20824063
- ATF3 (activating transcription factor 3): PMID 22475484, 21821004, 20423458, 20423458, 20022965, 22033410
- ATF6 (activating transcription factor 6): PMID 22383462, 21447826, 20444203, 22390177, 23864333, 24973711
- ATP1B1 (ATPase Na+/K+ transporting subunit beta 1): PMID 23155447, 21215281, 21215281, 23153458, 22906476, 21718965
- ATP2A2 (ATPase sarcoplasmic/endoplasmic reticulum Ca2+ transporting 2): PMID 21884113, 22178645, 23601316, 20846312, 20530490, 22277942
- ATP2A3 (ATPase sarcoplasmic/endoplasmic reticulum Ca2+ transporting 3): PMID 23574308, 20167416, 21796536, 20676401, 21599650, 22529775
- ATP8A2 (ATPase phospholipid transporting 8A2): PMID 21884113, 23876240, 21402880, 21507483, 20018854, 20607548
- AURKB (aurora kinase B): PMID 20519514, 23255624, 21680893, 22705852, 23803178, 22117548
- BCL2 (BCL2 apoptosis regulator): PMID 19943111, 21347840, 20814750, 21308740, 22524111, 21630016
- BECN1 (beclin 1): PMID 24863135, 22864750, 20726815, 21990425, 24209807
- CACNA1S (calcium voltage-gated channel subunit alpha1 S): PMID 20412795, 20367799, 22573763, 23849429, 19940041, 23869618
- CALCR (calcitonin receptor): PMID 21075854, 21151176, 20044481, 21670312, 20207814
- CASP3 (caspase 3): PMID 24569545, 20020442, 24973711, 24598360, 23146755, 22542660
- CASP9 (caspase 9): PMID 20471954, 20130848, 20182029, 24961950, 24519986, 20628148
- CASR (calcium sensing receptor): PMID 20490896, 20307499, 20682641, 21314926, 21316341, 20473557
- CBX8 (chromobox 8): PMID 20212456, 24158438, 22168270, 23398808, 22473839, 24680601
- CCK (cholecystokinin): PMID 20626590, 22683873, 20002836, 23349211, 23349211, 23878235
- CDH2 (cadherin 2): PMID 21680893, 22277942, 24924761, 21169555, 24390139
- CDT1 (chromatin licensing and DNA replication factor 1): PMID 21157003, 21157003, 20736509, 22184139, 22184139, 22931413
- CEBPZ (CCAAT enhancer binding protein zeta): PMID 23270862, 21447826, 20958979, 20020442, 24284823, 20182029
- COX8C (cytochrome c oxidase subunit 8C): PMID 22475484, 21447826, 23230267, 24625983, 21832078, 22800509
- CSF2RA (colony stimulating factor 2 receptor subunit alpha): PMID 20952611, 21335096, 21984543, 22800934, 20932888, 24930514
- CYCS (cytochrome c, somatic): PMID 20130848, 24704533, 20814750, 23387269, 20798690, 20138027
- DDR2 (discoidin domain receptor tyrosine kinase 2): PMID 20400904, 23727078, 21537608, 22800934, 21514957, 21514957
- DHFR (dihydrofolate reductase): PMID 20114074, 23373714, 24080823, 22330806, 21698202, 23711134
- EDN1 (endothelin 1): PMID 20177054, 22739356, 23686296, 21445599, 21445599, 23045459
- EPHB2 (EPH receptor B2): PMID 22542660, 20457808, 22418436, 22584581, 20377528, 19875701
- ERN1 (endoplasmic reticulum to nucleus signaling 1): PMID 20850991, 20444203, 23803178, 23803178, 23598416, 23403944
- ESR1 (estrogen receptor 1): PMID 20044991, 19943111, 22837432, 20843480, 22207084
- F2RL1 (F2R like trypsin receptor 1): PMID 21125404, 23392769, 22278949, 24779362, 24779362, 23616010
- F9 (coagulation factor IX): PMID 24303163, 21303733, 21526890, 20692551, 24074949, 19851125
- GCG (glucagon): PMID 23334602, 21565851, 22699564, 23670349, 23670349, 24506535
- HK1 (hexokinase 1): PMID 22705852, 22270541, 22864750, 22028037, 24240056, 19919955
- HPD (4-hydroxyphenylpyruvate dioxygenase): PMID 21718965, 19943111, 24107448, 23803178, 20138027, 24614510
- HSP90B1 (heat shock protein 90 beta family member 1): PMID 24269476, 20006589, 21670312, 21592363, 22864750, 23485394
- HSPA5 (heat shock protein family A (Hsp70) member 5): PMID 22771762, 22689054, 23026561, 20850991, 24801175, 24269476
- HTT (huntingtin): PMID 20556492, 21684323, 21954231, 24330821, 22276192
- IL6 (interleukin 6): PMID 21670312, 22884451, 21330607, 22212354, 21663732, 23636453
- INS (insulin): PMID 23847620, 21199670, 21199669, 20541525, 21063673, 24801175
- IRF6 (interferon regulatory factor 6): PMID 19875812, 24804377, 21242807, 19919955, 22212354, 24178293
- ITPR3 (inositol 1,4,5-trisphosphate receptor type 3): PMID 23142640, 20022948, 21572011, 20122173, 22960205, 24105430
- KNG1 (kininogen 1): PMID 21281309, 24798323, 21325499, 22960205, 24466329, 21663732
- KRIT1 (KRIT1 ankyrin repeat containing): PMID 23876240, 24074949, 23838009, 21572018, 21640715, 20473644
- KRT6B (keratin 6B): PMID 22192412, 23398808, 20808796, 20808796, 20808796
- LDHA (lactate dehydrogenase A): PMID 21600903, 23970164, 22511781, 21993782, 24297180
- MAP1LC3A (microtubule associated protein 1 light chain 3 alpha): PMID 20382705, 21990425, 24209807, 21896713, 23233667
- MAPK3 (mitogen-activated protein kinase 3): PMID 22388352, 19032432, 22441978, 21125404, 21630016, 20377528
- MPP2 (MAGUK p55 scaffold protein 2): PMID 24746137, 21287204, 23144914, 24845376, 19875615, 21076579
- MTOR (mechanistic target of rapamycin kinase): PMID 19830459, 24563652, 24012930, 20308071, 24209807, 24209807
- NONO (non-POU domain containing octamer binding): PMID 20451249, 20451249, 22364775, 21147839, 22960205, 21712074
- NUP62 (nucleoporin 62): PMID 23759441, 23171849, 21954231, 24313828, 24675466, 24449574
- ONECUT2 (one cut homeobox 2): PMID 23146755, 20669930, 23318710, 21247994, 22135909, 22425810
- OPTN (optineurin): PMID 23578767, 20382705, 21896713, 20824063, 20708598
- ORAI1 (ORAI calcium release-activated calcium modulator 1): PMID 22053056, 20816868, 20073506, 21389210, 21303733, 21255618
- P2RY2 (purinergic receptor P2Y2): PMID 20854797, 22767503, 20377528, 23216714, 23216714, 23732110
- PGP (phosphoglycolate phosphatase): PMID 22931138, 21775096, 22579810, 23347013, 22480511, 22845469
- PLA2G4A (phospholipase A2 group IVA): PMID 20669930, 21247994, 21770746, 22135909, 22425810, 21793326
- PLAU (plasminogen activator, urokinase): PMID 23242184, 22475484, 21447826, 20958979, 23907635, 23205607
- PLB1 (phospholipase B1): PMID 21832088, 22808146, 20920509, 22247554, 20798527, 23203968
- PNPLA3 (patatin like domain 3, 1-acylglycerol-3-phosphate O-acyltransferase): PMID 23525536, 22685300, 23392949, 23609327, 20423458, 20696134
- POLD4 (DNA polymerase delta 4, accessory subunit): PMID 22418436, 21630016, 25052841, 21498955, 21233411, 23307289
- POTEF (POTE ankyrin domain family member F): PMID 22416006, 25039146, 24605059, 21807742, 21807742, 20167930
- PPP1R15A (protein phosphatase 1 regulatory subunit 15A): PMID 20022965, 22033410, 22511781, 25020754, 22545589, 24892553
- PRDX2 (peroxiredoxin 2): PMID 21281309, 21149448, 22566126, 22566126, 23565210, 22441675
- PRRT2 (proline rich transmembrane protein 2): PMID 24352333, 20684239, 23838009, 22441978, 22013076, 23447036
- PRSS3 (serine protease 3): PMID 21082445, 21125404, 24832105, 22278949, 22842488, 23878235
- RHO (rhodopsin): PMID 20607548, 23352832, 23335849, 20412795, 23207577, 22310643
- RNASEH2A (ribonuclease H2 subunit A): PMID 21308681, 23598416, 23598416, 19920149, 19944738, 23307289
- ROS1 (ROS proto-oncogene 1, receptor tyrosine kinase): PMID 20854797, 22197715, 22212354, 21233411, 21087599, 20708598
- RYR1 (ryanodine receptor 1): PMID 20962003, 22960455, 21112997, 21062495, 21986204, 21825024
- SCD (stearoyl-CoA desaturase): PMID 21191072, 21163524, 20962003, 22762790, 21062495, 23574308
- SLC25A20 (solute carrier family 25 member 20): PMID 19925832, 20504366, 20172509, 20676401, 22713297, 24738351
- SLC7A1 (solute carrier family 7 member 1): PMID 20457808, 23885834, 24647338, 20528563, 22705154
- SPARC (secreted protein acidic and cysteine rich): PMID 22938186, 21388679, 24444437, 24043625, 24961950, 20640600
- STIM1 (stromal interaction molecule 1): PMID 22053056, 21160048, 20816868, 20073506, 21718965, 22425055
- STIM2 (stromal interaction molecule 2): PMID 21541286, 22984609, 23711249, 23711249, 20630587, 23171960
- TAS2R62P (taste 2 receptor member 62, pseudogene): PMID 22297172, 22297172, 20171949, 20164584, 20164584, 24363250
- TNF (tumor necrosis factor): PMID 20951371, 22013076, 22430489, 24466329, 19920149, 21364678
- TP53 (tumor protein p53): PMID 23470959, 24519986, 21894434, 20528563, 22931413
- TRPC3 (transient receptor potential cation channel subfamily C member 3): PMID 21350312, 20022948, 21316341, 20410214, 21290310, 21663732
- TRPC4 (transient receptor potential cation channel subfamily C member 4): PMID 20204722, 20194530, 21290310, 21663732, 21537608, 24905090
- TRPC6 (transient receptor potential cation channel subfamily C member 6): PMID 20674014, 20307499, 20600358, 20204722, 24074949, 20194530
- TRPM2 (transient receptor potential cation channel subfamily M member 2): PMID 23201481, 22689054, 21803450, 21094205, 22197025
- TYRP1 (tyrosinase related protein 1): PMID 20488539, 20600358, 23395841, 22192412, 21316341, 20194530
- UBXN11 (UBX domain protein 11): PMID 22581748, 22634036, 21408196, 21290310, 21273669, 23672459
- VEGFA (vascular endothelial growth factor A): PMID 23727078, 21978097, 22105359, 20824063, 24699803
- XBP1P1 (X-box binding protein 1 pseudogene 1): PMID 21199669, 23026561, 20444203, 22390177, 20846312, 22893028
